Breast_Harvell08_13genes
Homo sapiens, GeneSigDB

Supplemental Table 3A.  TAM ?E-like? agonist genes whose expression change with treatment_E upregulated

Tissue: Breast
Study organism: Human
Platform: affy_U133Plus2
Source paper: PMID 18338247, SuppTable3A1

Genes (9):
- PGK1 (phosphoglycerate kinase 1)
- FCGR3B (Fc gamma receptor IIIb)
- PBX1 (PBX homeobox 1)
- UQCRC2 (ubiquinol-cytochrome c reductase core protein 2)
- FNBP1L (formin binding protein 1 like)
- AF042090.2
- AR (androgen receptor)
- SHISA2 (shisa family member 2)
- CA12 (carbonic anhydrase 12)
